Gene set: EPHA2
Species: Homo sapiens
Database: Harmonizome dataset PhosphoSitePlus Substrates of Kinases
Description: EPH receptor A2. This gene belongs to the ephrin receptor subfamily of the protein-tyrosine kinase family. EPH and EPH-related receptors have been implicated in mediating developmental events, particularly in the nervous system. Receptors in the EPH subfamily typically have a single kinase domain and an extracellular region containing a Cys-rich domain and 2 fibronectin type III repeats. The ephrin receptors are divided into 2 groups based on the similarity of their extracellular domain sequences and their affinities for binding ephrin-A and ephrin-B ligands. This gene encodes a protein that binds ephrin-A ligands. Mutations in this gene are the cause of certain genetically-related cataract disorders.[provided by RefSeq, May 2010] (NCBI Entrez Gene Database, 1969)
Link: http://www.ncbi.nlm.nih.gov/gene/1969
Set type: kinase
Association: substrate-kinase associations from low-throughput or high-throughput phosphoproteomics data
Measurement: association by data aggregation

Genes (2):
EPHA2, CLDN4
